Organism: Mus musculus (genes given as human orthologs)
Source: Harmonizome dataset MPO Gene-Phenotype Associations
Set type: phenotype
Association: gene-phenotype associations from phenotyping studies of knockout mice
Measurement: association by various assays depending on phenotype

Genes (1379):
ABCB1, ABCC10, ABCD1, ABCD2, ABCG1, ABCG5, ABHD12, ABHD5, ABL1, ABRAXAS2, ACE, ACKR3, ACKR4, ACP2, ACSL3, ACVR2A, ADA, ADAM8, ADCYAP1, ADGRB1, ADGRE1, ADGRE5, ADGRF5, ADIPOQ, ADM,
ADRB2, ADRM1, AFF1, AGER, AGR2, AHNAK, AHR, AICDA, AIM2, AIRE, AKAP13, AKAP9, AKR1A1, ALG13, ALOX15, ALPL, AMPD3, ANK1, ANKH, ANKRD11, ANPEP, AP1G1, APC, APEX2, APLF,
APOE, APPL1, AR, ARHGAP15, ARHGDIA, ARHGDIB, ARHGEF1, ARHGEF4, ARHGEF5, ARHGEF6, ARID3A, ARID4A, ARID5A, ARID5B, ARL4D, ARSA, ARSG, ASL, ASNS, ASXL1, ATF2, ATG16L2, ATM, ATP11C, ATP1A3,
ATP2A2, ATP6V0A1, ATP6V0D2, ATP7B, AVPR1A, AZI2, B2M, B3GNT2, B3GNT5, B3GNT6, B4GALT1, B9D1, BACH2, BAD, BAG1, BAG3, BANK1, BATF, BATF3, BAX, BBC3, BBS5, BCL10, BCL11A, BCL11B,
BCL2, BCL2L1, BCL2L11, BCL3, BCL6, BCL6B, BCLAF1, BCR, BGLAP, BHLHE40, BHLHE41, BIRC2, BIRC3, BLNK, BMAL1, BMF, BRAF, BST1, BTK, BTLA, BTRC, BUB1, BUB1B, C1orf198, C3,
C3AR1, C4A, C5AR1, CACNB4, CACYBP, CADM1, CALCRL, CAMK4, CAMP, CARD11, CARM1, CARMIL2, CARTPT, CASP3, CAV1, CBFA2T3, CBFB, CBL, CBLB, CBX2, CCBE1, CCDC171, CCDC86, CCL11, CCL13,
CCL19, CCL25, CCL3L3, CCL5, CCL7, CCN3, CCNB2, CCND3, CCNE1, CCR1, CCR10, CCR2, CCR3, CCR4, CCR5, CCR6, CCR7, CCR9, CD101, CD151, CD19, CD1D, CD200, CD207, CD22,
CD226, CD247, CD27, CD274, CD276, CD28, CD2AP, CD300A, CD300C, CD320, CD34, CD36, CD37, CD3D, CD3E, CD3G, CD4, CD40, CD40LG, CD44, CD47, CD48, CD5, CD5L, CD68,
CD69, CD7, CD70, CD72, CD74, CD79A, CD79B, CD80, CD81, CD83, CD84, CD86, CD8A, CD8B, CDH17, CDH5, CDK5RAP2, CDK6, CDKN1A, CDKN1B, CDKN2A, CDKN2B, CDKN2C, CDS2, CEBPA,
CEBPB, CEBPE, CELSR1, CERK, CERS6, CHD2, CHD7, CHI3L1, CHRNA7, CHRNA9, CHRNB2, CHST1, CHST15, CHST3, CIITA, CISH, CLCA1, CLCN7, CLDN18, CLEC10A, CLEC1B, CLEC2D, CLEC4D, CLEC4E, CLEC4G,
CLEC6A, CLK1, CLPP, CMKLR1, CNN2, CNOT3, CNTF, COL10A1, COMMD3-BMI1, COMT, CORO1A, CP, CPA3, CPAP, CR2, CREBBP, CRH, CRIP3, CRLF2, CRTAM, CSF1, CSF1R, CSF2, CSF2RB, CSF3,
CSF3R, CTBS, CTCF, CTLA4, CTNNB1, CTSD, CTSE, CTSG, CTSK, CTSV, CUX1, CX3CL1, CX3CR1, CXCL10, CXCL12, CXCL13, CXCL14, CXCL16, CXCL6, CXCR2, CXCR4, CXCR5, CYBC1, CYCS, CYLD,
CYP19A1, CYP1A1, CYP27B1, CYTIP, DAPP1, DBNL, DCBLD2, DCC, DCK, DCLRE1C, DCSTAMP, DDIT3, DDX27, DEF6, DGKA, DGKZ, DIAPH1, DIDO1, DKC1, DKK2, DKK3, DLK1, DLL1, DMTF1, DNAJC15,
DNASE1L2, DNMT3B, DNTT, DOCK2, DOCK8, DOK1, DOK3, DRD2, DSG3, DTX1, DUSP1, DUSP10, DUSP4, E2F1, E2F2, E2F4, EBAG9, EBF1, EBI3, EDC4, EEF1A2, EGFR, EGR1, EIF2AK2, EIF2B5,
ELF1, ELF4, ELK4, ELMO1, ELMOD1, EN1, ENTPD1, ENTPD5, ENTPD7, EOMES, EP300, EPAS1, EPG5, EPHB6, EPM2A, EPS15, EPX, ERAP1, ERCC1, ERCC2, ERCC6, ERCC8, ERG, ERN1, ESR1,
ESR2, ESRRA, ETS1, EWSR1, EXO1, F2RL1, F3, FADS1, FANCC, FARP2, FARSA, FAS, FASLG, FASTK, FBLIM1, FBN1, FBXO4, FBXO7, FCAMR, FCER1A, FCER1G, FCER2, FCGR1A, FCGR2A, FCGR2B,
FCMR, FES, FFAR2, FGF23, FGFR3, FGG, FHIT, FLI1, FLNA, FLT3, FLT3LG, FNIP1, FOS, FOSL2, FOXN1, FOXO3, FOXP1, FOXP2, FOXP3, FOXQ1, FPR2, FSHR, FUS, FUT4, FYB1,
FYN, FZD9, G6PC2, G6PC3, GAB2, GABPA, GABPB2, GADD45A, GADD45B, GADD45G, GALC, GALNT1, GALR2, GAPT, GATA1, GATA3, GBA1, GCLC, GCNT1, GCNT2, GCNT4, GFI1, GFUS, GGT1, GHRHR,
GIMAP1-GIMAP5, GIMAP6, GIT2, GJC2, GJD4, GLB1, GLMP, GNAI2, GNMT, GNPTAB, GNRH1, GON4L, GPC2, GPC3, GPER1, GPR132, GPR15, GPR183, GPR55, GPR68, GPR83, GPRC5C, GPSM3, GRAP, GRAP2,
GRHL3, GRN, GSE1, GSN, GSTZ1, GSX1, H2AX, HAVCR1, HAVCR2, HAX1, HBP1, HCK, HCLS1, HCST, HDC, HELLS, HHEX, HIRA, HIVEP2, HIVEP3, HJV, HLA-A, HLA-DMA, HLA-DOA, HLA-DQA1,
HLA-DQB1, HLA-G, HMGA1, HMGB3, HMGN5, HMOX1, HNRNPLL, HOXA5, HOXB8, HOXC4, HP1BP3, HPRT1, HR, HRG, HRH1, HSD17B11, HSD17B4, HSH2D, HSPG2, HTR3A, HTRA2, IAPP, ICAM1, ICOS, ICOSLG,
ID1, ID2, ID3, IDE, IDO1, IDUA, IER3, IFI44, IFITM1, IFNAR1, IFNAR2, IFNB1, IFNE, IFNG, IFNGR1, IFNGR2, IFT20, IGF2, IGHD, IGHG1, IGHM, IGKC, IGLC1, IGLL1, IKBKG,
IKZF1, IKZF3, IL10, IL10RB, IL11RA, IL12B, IL12RB2, IL13, IL13RA1, IL15, IL15RA, IL17A, IL17C, IL17F, IL17RA, IL17RB, IL18, IL1R1, IL1RN, IL2, IL20RA, IL20RB, IL21, IL21R, IL22,
IL23A, IL23R, IL25, IL27, IL27RA, IL2RA, IL2RB, IL2RG, IL3, IL31RA, IL33, IL33R, IL34, IL36R, IL36RN, IL3RA, IL4, IL4R, IL5, IL5RA, IL6, IL6ST, IL7, IL7R, IL9,
IL9R, IMPDH1, IMPDH2, ING1, INPP4B, INPP5D, INS, IRAK3, IRAK4, IRF1, IRF2, IRF4, IRF8, IRS1, ITFG2, ITGA4, ITGA6, ITGAD, ITGAE, ITGAL, ITGAM, ITGAX, ITGB2, ITGB3, ITGB5,
ITGB6, ITGB7, ITK, ITPKB, JAG2, JAK1, JAK2, JAK3, JAM3, JCHAIN, JDP2, JUND, KAT6A, KAZN, KCNA5, KCNJ12, KDELR1, KDM4C, KDM5A, KDM8, KERA, KIAA1549L, KIFAP3, KISS1R, KIT,
KITLG, KL, KLF13, KLF15, KLF3, KLHDC2, KLHL6, KLRK1, KMT2A, KMT2E, KMT5B, KPTN, KRAS, KSR1, LAG3, LAIR1, LAMA2, LAPTM5, LAT, LAT2, LAX1, LBR, LCK, LCN2, LCP2,
LDHA, LDLR, LECT2, LEP, LEPR, LGALS3, LGALS9B, LGMN, LIF, LIFR, LIG4, LILRB3, LILRB4, LIMD1, LIMK2, LIPA, LITAF, LMO2, LNX1, LRFN2, LRMDA, LRP5, LRRK1, LRRK2, LSP1,
LTA, LTB, LTB4R, LTBR, LUM, LY75, LY86, LY9, LY96, LYL1, LYN, LYST, LYZ, MADCAM1, MAEA, MALT1, MAML1, MAN2A1, MAN2B1, MANBA, MAP3K14, MAP3K2, MAP3K8, MAP4K1, MAP4K3,
MAP4K5, MAPK14, MAPK3, MAPK8, MAPK9, MAPKAPK2, MARCHF1, MARCHF7, MARK2, MAVS, MBP, MC4R, MCF2L, MCL1, MCM4, MCPH1, MDC1, MDK, MDM2, MDM4, MECOM, MED18, MEFV, MERTK, MFAP2,
MFAP5, MFNG, MFSD8, MGAT2, MGAT4B, MIER1, MIF, MINDY1, MIR122, MIR150, MIR155, MIR181D, MIR210, MIR223, MITF, MMP12, MMP19, MMP2, MMP9, MOG, MPG, MPL, MPO, MPZ, MPZL2,
MR1, MRAS, MRC1, MRE11, MRPL54, MS4A1, MSH2, MSI2, MSX2, MTA2, MTARC2, MTHFD1, MTOR, MTSS1, MTUS1, MUC2, MX1, MXD1, MXI1, MYB, MYBL1, MYC, MYCL, MYD88, MYH9,
MYL12A, MYO1G, MYO9B, MYSM1, MYT1L, MZF1, NAGLU, NAMPT, NBEAL2, NBN, NCAPH2, NCKAP1L, NCOA3, NCOR1, NCOR2, NCR1, NDFIP1, NDST2, NDST3, NDUFS4, NEDD4, NEDD4L, NEDD9, NEU1, NF1,
NFAT5, NFATC1, NFATC2, NFATC2IP, NFE2, NFE2L2, NFIL3, NFKB1, NFKB2, NFKBIA, NFKBIB, NFKBID, NFKBIE, NFKBIZ, NGFR, NHEJ1, NIPAL3, NKX2-3, NLK, NLRC3, NLRC5, NLRP10, NLRP12, NLRP3, NLRP6,
NOD2, NOS1, NOS2, NOTCH1, NOTCH2, NOTCH3, NPC1, NPC2, NPM1, NPR3, NPY1R, NPY2R, NQO1, NQO2, NR1D2, NR3C1, NRAS, NUP98, NXNL1, OED, OGG1, ORAI1, OSCAR, OTUB2, OTUD7B,
OXSR1, P2RX5, P2RX7, PAG1, PARL, PARP14, PARVB, PATZ1, PAWR, PAX1, PAX5, PBX1, PCGF2, PCLAF, PCNA, PCSK1, PDCD1, PDCD1LG2, PDK4, PDLIM7, PEDS1, PELI1, PEX3, PEX7, PFDN1,
PGAP3, PGM3, PGR, PHC1, PHYKPL, PI16, PIAS4, PICALM, PIGR, PIK3AP1, PIK3C2A, PIK3CD, PIK3CG, PIK3R1, PILRA, PIM2, PITPNM1, PITX3, PKN1, PKNOX1, PLA2G10, PLA2G15, PLA2G2D, PLA2G3, PLA2G4A,
PLA2G6, PLAC8, PLAT, PLAU, PLCD1, PLCG2, PLCL2, PLEKHG1, PLEKHM2, PLP1, PLSCR1, PMAIP1, PML, PMS2, PNP, POLB, POLL, POLM, POLQ, POMT1, POSTN, POU1F1, POU2AF1, POU2F2, PPARG,
PPIA, PPM1D, PPP3CA, PPP3CB, PPP5C, PRDM1, PRDM16, PRDX1, PREX1, PRF1, PRG2, PRKAG1, PRKCB, PRKCD, PRKCE, PRKCH, PRKCQ, PRKCZ, PRKDC, PRMT3, PROX1, PRPH2, PRPSAP2, PRSS16, PRSS50,
PSAP, PSMB10, PSMB11, PSMB9, PSME3, PSTPIP1, PSTPIP2, PTCH2, PTCRA, PTGDR, PTGDR2, PTGDS, PTGER1, PTGER2, PTGER4, PTGS2, PTH, PTHLH, PTN, PTPN11, PTPN13, PTPN2, PTPN22, PTPN6, PTPN9,
PTPRC, PTPRCAP, PTPRE, PTPRJ, PTRH2, PTTG1, PYCARD, RAB27A, RABGEF1, RAC2, RAD50, RAF1, RAG1, RAG2, RALB, RAP1A, RARRES2, RASA3, RASGRP1, RASGRP3, RASSF2, RASSF5, RB1, RBBP7, RBP1,
RC3H1, RCAN1, REG3G, REL, RELA, RELB, REV1, REV3L, RFTN1, RFX5, RGS1, RGS10, RGS13, RGS2, RGS3, RGS5, RHBDD3, RHBDF2, RHO, RHOG, RHOH, RIC1, RIF1, RIGI, RIOX2,
RIPK1, RIPK2, RNASE10, RNF128, RNF168, RNF8, RORC, RPA1, RPL22, RPL27A, RRAS, RRAS2, RSAD2, RUNX1, RUNX2, RUNX3, RUVBL2, RXRA, S100A9, S1PR1, S1PR2, S1PR5, SAC3D1, SACK1G, SAMD9L,
SAMSN1, SAP130, SASH3, SATB1, SBNO2, SCARF1, SCMH1, SCTR, SCYL1, SELE, SELENOK, SELL, SELP, SELPLG, SEMA4A, SEMA4D, SEMA5B, SENP1, SEPTIN8, SERPINB1, SERPINB2, SERPINB9, SERPINE1, SERPINI2, SETD1A,
SETD5, SETDB1, SETMAR, SFN, SFRP1, SFTPD, SGMS1, SGMS2, SGO1, SGPL1, SH2B2, SH2B3, SH2D1A, SH2D2A, SH2D3C, SH3BP2, SHARPIN, SHCBP1, SIAE, SIGLEC1, SIGLEC10, SIGLEC15, SIGLEC8, SIN3B, SIPA1,
SIRPA, SIRT1, SIRT2, SIRT6, SIRT7, SIT1, SKAP1, SKAP2, SKIL, SKP2, SLA, SLC19A1, SLC19A2, SLC29A3, SLC35C1, SLC37A4, SLC39A3, SLC4A2, SLC4A4, SLCO1A2, SLPI, SLX4, SMAD3, SMAD7, SMAP1,
SMARCAL1, SMC3, SMPD1, SMS, SNAI2, SOAT1, SOCS1, SOCS3, SOD1, SOD2, SORBS1, SOS1, SOX13, SOX4, SP3, SPARC, SPEN, SPHK1, SPHK2, SPI1, SPIB, SPIC, SPINK5, SPN, SPNS2,
SPP1, SPPL2A, SPRED1, SPTA1, SQSTM1, SRGN, SRPX, SRSF4, SSBP2, SSTR4, ST14, ST3GAL4, ST6GAL1, ST8SIA1, STAT1, STAT2, STAT3, STAT4, STAT5A, STAT5B, STAT6, STEAP4, STK17B, STK4, STX11,
SUCNR1, SUCO, SUMF1, SUZ12, SWAP70, SYK, SYTL1, TAC4, TACC3, TAL1, TANK, TAP1, TAP2, TAPBP, TBATA, TBC1D10C, TBK1, TBX21, TBXT, TCF12, TCF3, TCF4, TCF7, TCIRG1, TDP2,
TERC, TESPA1, TET1, TET2, TFAP4, TGFB1, TGFBI, TGM2, THBS1, THEMIS, THRA, THRB, TICAM1, TIGIT, TIMD4, TIMMDC1, TIMP1, TIMP2, TINF2, TIPE2, TIRAP, TLR2, TLR4, TLR5, TLR7,
TLR8, TLR9, TLX1, TMC6, TMEM127, TMEM64, TMEM98, TMUB1, TNF, TNFAIP3, TNFRSF10A, TNFRSF11A, TNFRSF11B, TNFRSF13B, TNFRSF13C, TNFRSF14, TNFRSF17, TNFRSF18, TNFRSF1A, TNFRSF1B, TNFRSF21, TNFRSF25, TNFRSF4, TNFRSF8, TNFRSF9,
TNFSF10, TNFSF11, TNFSF12, TNFSF13, TNFSF13B, TNFSF14, TNFSF15, TNFSF4, TNIP1, TOB2, TOM1L2, TOMM5, TOX, TP53, TP53BP1, TPP2, TPSAB1, TRAF1, TRAF2, TRAF3, TRAF3IP2, TRAF3IP3, TRAF5, TRAF6, TRBV14,
TRDMT1, TREM1, TRIB1, TRIB2, TRIM21, TRPM2, TRPM4, TRPV5, TSC22D3, TSHR, TSLP, TSPAN2, TSPAN32, TSPAN33, TTC7A, TUSC2, TWSG1, TXNIP, TYK2, TYROBP, UACA, UBE2B, UBE2N, UNC13D, UNC93B1,
UNG, URI1, USP18, USP21, USP25, USP42, VAV1, VAV2, VCAM1, VCF1, VCP, VDR, VEGFA, VHL, VPREB1, VTCN1, WAS, WDR1, WDR37, WDTC1, WHRN, WIPF1, WNT1, WNT4, WTAP,
WWOX, XBP1, XCL1, XCR1, XPA, XPNPEP1, XRCC5, XRCC6, XYLT1, ZAP70, ZBTB1, ZBTB16, ZBTB32, ZBTB46, ZBTB7A, ZBTB7B, ZC3H12A, ZC3H12D, ZC3HC1, ZDHHC13, ZEB1, ZFP36, ZFP36L2, ZFPM1, ZNF175,
ZNF205, ZNF318, ZNF335, ZP1

Set: abnormal immune system cell morphology
any structural anomaly of immune cells (Mammalian Phenotype Ontology, MP_0000716)
Link: http://www.informatics.jax.org/searches/Phat.cgi?id=MP:0000716
